Compound: SKLB-23bb
Species: Homo sapiens
Database: Probes & Drugs

Targets (6):
- HDAC1 (histone deacetylase 1): biochemical pActivity 6.38
- HDAC2 (histone deacetylase 2): biochemical pActivity 6.41
- HDAC6 (histone deacetylase 6): biochemical pActivity 7.77; cellular pActivity 7.23
- HDAC8 (histone deacetylase 8): biochemical pActivity 5.47
- HDAC10 (histone deacetylase 10): biochemical pActivity 5.93
- HDAC3 (histone deacetylase 3): biochemical pActivity 6.36
